Organism: Mus musculus
Source: miEAA, miRBase Seed family mature

microRNAs (1):
mmu-miR-7036a-3p

microRNA set: CGUCCUC
